Gene list: MP_DECREASED_SPONGIOTROPHOBLAST_SIZE
Species: Mus musculus
Database: MSigDB 2026.2.Mm, Mammalian Phenotype Ontology
Description: reduction of the size of the middle layer of the placenta between the outermost giant cells and the innermost labyrinth layer; it has a structural role and also produces several layer-specific secreted factors
Exact source: MP:0012099

Members (29):
- Sp3 (trans-acting transcription factor 3)
- Got2 (glutamatic-oxaloacetic transaminase 2, mitochondrial)
- Chp1 (calcineurin-like EF hand protein 1)
- Rbpj (recombination signal binding protein for immunoglobulin kappa J region)
- Erf (Ets2 repressor factor)
- Ncoa6 (nuclear receptor coactivator 6)
- Hsf1 (heat shock factor 1)
- Ptp4a2 (protein tyrosine phosphatase 4a2)
- Spty2d1 (SPT2 chromatin protein domain containing 1)
- Kctd5 (potassium channel tetramerisation domain containing 5)
- Elavl1 (ELAV like RNA binding protein 1)
- Baiap2 (brain-specific angiogenesis inhibitor 1-associated protein 2)
- Bltp2 (bridge-like lipid transfer protein family member 2)
- Gmeb2 (glucocorticoid modulatory element binding protein 2)
- Raf1 (Raf1 proto-oncogene, serine/threonine kinase)
- Ddx3x (DEAD box helicase 3, X-linked)
- Csde1 (cold shock domain containing E1, RNA binding)
- Socs3 (suppressor of cytokine signaling 3)
- C3 (complement component 3)
- Egfr (epidermal growth factor receptor)
- Akt1 (Akt serine/threonine kinase 1)
- Urm1 (ubiquitin related modifier 1)
- Mapk14 (mitogen-activated protein kinase 14)
- Senp2 (SUMO/sentrin specific peptidase 2)
- Jup (junction plakoglobin)
- Gjb3 (gap junction protein, beta 3)
- Rprd2 (regulation of nuclear pre-mRNA domain containing 2)
- Ppox (protoporphyrinogen oxidase)
- Adam17 (a disintegrin and metallopeptidase domain 17)
